Organism: Caenorhabditis elegans
Source: WormBase anatomy annotations

Genes expressed here (6):
- dpy-31 (Zinc metalloproteinase dpy-31): WBPaper00035910
- lev-8 (AcetylCholine Receptor): WBPaper00025035
- nhr-67 (Nuclear hormone receptor family member nhr-67): WBPaper00035106
- itx-1 (InTestinal NeureXin-like): WBPaper00037763
- ptr-10 (SSD domain-containing protein): WBPaper00031917
- pnc-1 (nicotinamidase): WBPaper00045161

Genes expressed here: WBPaper00034741 (4):
- inx-12 (Innexin-12)
- inx-13 (Innexin)
- inx-5 (Innexin-5)
- unc-7 (Innexin;Innexin unc-7)

Genes expressed here: uncertain, WBPaper00028754 (10):
grl-17 grl-29 grl-8 grl-1 grd-16 grl-13 grl-2 grl-6 grd-8 grl-18

Structure: OLQsoVR
Quadrant outer labial socket
Identifier: WBbt:0004423
Parent terms: is a OL socket cell; part of anterior ganglion (ant); part of OL quadrant ventral right sensillum
